Set: VDR_CHEA
Species: Homo sapiens
Database: Enrichr library ENCODE and ChEA Consensus TFs from ChIP-X
Set type: target genes near binding peaks of a transcription factor in ChIP experiments

Genes (76):
- ABCD2 (ATP binding cassette subfamily D member 2)
- ACVR1B (activin A receptor type 1B)
- ADGRE5 (adhesion G protein-coupled receptor E5)
- AP3M2 (adaptor related protein complex 3 subunit mu 2)
- ARHGEF2 (Rho/Rac guanine nucleotide exchange factor 2)
- BNIP3L (BCL2 interacting protein 3 like)
- CAB39 (calcium binding protein 39)
- CAMP (cathelicidin antimicrobial peptide)
- CD274 (CD274 molecule)
- CD69 (CD69 molecule)
- CLMN (calmin)
- CRADD (CARD and death domain containing adaptor protein)
- CRTAP (cartilage associated protein)
- CYP19A1 (cytochrome P450 family 19 subfamily A member 1)
- DDX60L (DExD/H-box 60 like)
- DENND6B (DENN domain containing 6B)
- DORIP1 (dopamine receptor interacting protein 1)
- DTWD1 (DTW motif tRNA-uridine aminocarboxypropyltransferase 1)
- ELL (elongation factor for RNA polymerase II)
- ENTPD7 (ectonucleoside triphosphate diphosphohydrolase 7)
- EPSTI1 (epithelial stromal interaction 1)
- GCC2 (GRIP and coiled-coil domain containing 2)
- GOLGB1 (golgin B1)
- H4C11 (H4 clustered histone 11)
- HIVEP2 (HIVEP zinc finger 2)
- HTT (huntingtin)
- IL21R (interleukin 21 receptor)
- INTS6L (integrator complex subunit 6 like)
- IRAK2 (interleukin 1 receptor associated kinase 2)
- ITM2C (integral membrane protein 2C)
- KDM1B (lysine demethylase 1B)
- KDM3A (lysine demethylase 3A)
- LDLR (low density lipoprotein receptor)
- MCL1 (MCL1 apoptosis regulator, BCL2 family member)
- MSMO1 (methylsterol monooxygenase 1)
- MYO9B (myosin IXB)
- N4BP2 (NEDD4 binding protein 2)
- NFKB2 (nuclear factor kappa B subunit 2)
- NFKBIA (NFKB inhibitor alpha)
- NKIRAS1 (NFKB inhibitor interacting Ras like 1)
- NLRC5 (NLR family CARD domain containing 5)
- NMI (N-myc and STAT interactor)
- PABPC1 (poly(A) binding protein cytoplasmic 1)
- PIK3C2B (phosphatidylinositol-4-phosphate 3-kinase catalytic subunit type 2 beta)
- PPP1R2 (protein phosphatase 1 regulatory inhibitor subunit 2)
- PTGER4 (prostaglandin E receptor 4)
- PTPN2 (protein tyrosine phosphatase non-receptor type 2)
- RAC2 (Rac family small GTPase 2)
- RAD51AP1 (RAD51 associated protein 1)
- RELT (RELT TNF receptor)
- RFT1 (RFT1 glycolipid translocator homolog)
- RPRD2 (regulation of nuclear pre-mRNA domain containing 2)
- SCYL2 (SCY1 like pseudokinase 2)
- SERINC2 (serine incorporator 2)
- SFT2D1 (SFT2 domain containing 1)
- SFXN3 (sideroflexin 3)
- SHLD1 (shieldin complex subunit 1)
- SLC35D4 (solute carrier family 35 member D4)
- SLC37A2 (solute carrier family 37 member 2)
- SMARCA5 (SNF2 related chromatin remodeling ATPase 5)
- SNX30 (sorting nexin family member 30)
- SP100 (SP100 nuclear body protein)
- SP110 (SP110 nuclear body protein)
- SULF2 (sulfatase 2)
- TBP (TATA-box binding protein)
- TLE4 (TLE family member 4, transcriptional corepressor)
- TMEM156 (transmembrane protein 156)
- TRIM38 (tripartite motif containing 38)
- TXNDC11 (thioredoxin domain containing 11)
- UBXN2B (UBX domain protein 2B)
- VASH2 (vasohibin 2)
- VDR (vitamin D receptor)
- VPS13A (vacuolar protein sorting 13 homolog A)
- VPS37B (VPS37B subunit of ESCRT-I)
- WDR81 (WD repeat domain 81)
- XRN1 (5'-3' exoribonuclease 1)
